PAM complex, Tim23 associated import motor
Aspergillus nidulans FGSC A4, Gene Ontology annotations

Protein complex located on the matrix side of the mitochondrial inner membrane and associated with the TIM23 mitochondrial import inner membrane translocase complex (GO:0005744); ATPase motor activity to drive import of proteins into the mitochondrial matrix.

Identifier: GO:0001405
Synonyms: mitochondrial import motor; PAM complex; pre-sequence translocase-associated import motor; presequence translocase-associated import motor
Parent terms: is a inner mitochondrial membrane protein complex; part of TIM23 mitochondrial import inner membrane translocase complex; part of mitochondrial matrix
Aspect: cellular component
Evidence codes: IBA biological aspect of ancestor; IEA electronic annotation

Genes annotated directly (1):
- tim44 (protein translocase subunit TIM44): part of, IBA

Genes annotated directly: part of, IBA; IEA (4):
grpE, pam16, pam17, pam18
